# negative regulation of miRNA catabolic process

Organism: Sus scrofa
Source: Gene Ontology annotations
Aspect: biological process
Evidence codes: IEA electronic annotation; ISS sequence or structural similarity

Any process that stops, prevents or reduces the frequency, rate or extent of miRNA catabolic process.

Genes annotated directly (2):
- TENT2 (terminal nucleotidyltransferase 2): involved in, IEA
- QKI (QKI, KH domain containing RNA binding): involved in, ISS

Identifier: GO:2000626
Synonyms: negative regulation of microRNA catabolic process
Parent terms: is a negative regulation of RNA catabolic process; is a regulation of miRNA catabolic process; is a negative regulation of miRNA metabolic process
Regulates: negatively regulates miRNA catabolic process
